hsa-miR-4768-3p
Homo sapiens, Harmonizome dataset TargetScan Predicted Nonconserved microRNA Targets

Link: http://www.targetscan.org/cgi-bin/targetscan/vert_70/targetscan.cgi?mirg=hsa-miR-4768-3p
Set type: microRNA
Association: target gene-microRNA associations predicted using nonconserved miRNA seed sequences
Measurement: association by computational motif search

Genes (954):
ANKDD1A, FBXO28, NT5C1B, MPV17L, MAP7D3, ANKRD1, SREK1IP1, BACH1, PLAC8, LINC01600, PIK3R1, THPO, DNAJB4, KRT38, SYNGR3, COL4A5, SEMA4D, CENPQ, ADCY7, OCA2, GEMIN8, MRPL32, SPIRE1, HCN1, TMEM126B,
CENPN, SERINC5, ZSCAN30, DOK3, ASPH, TCP10L, MID1, KRT10-AS1, IRGQ, KCNU1, CNOT4, CCDC73, HAUS4, FAM221A, MTX3, SLC39A14, CCBE1, WNT8B, KSR1, PGA4, TTC14, ZNF585A, STAP1, BAP1, PLCB2,
PBLD, ZNF354C, WDR89, TRPA1, DDX3Y, MAEL, NUMB, ZSCAN4, CCSER2, NAPB, IDH1, BDP1, ASB15, C10orf105, SLC25A21, MAN1A2, PTCD2, STAT2, ATF7IP, KIF20A, COL6A5, RPP30, PPFIBP1, CCDC149, ZNF619,
ZNF552, CEP57, ARLN, ZMYM6, NRBF2, GAPT, KRTAP5-5, SLC35B4, ZNF726, CD5L, PSMB11, RANBP10, LRFN1, HIPK4, ARSD, CHST5, TBCB, MPP1, SUB1, UAP1L1, FANCD2, ORAI2, TNFRSF11A, LY6K, UNC45B,
TGM5, LRRN2, RAB29, CCDC172, BAGE, RCAN2, GLUD1, KRT19, CLDN1, ERBIN, SLC38A10, PDP2, ZIM3, XRCC6, SNX9, LSG1, SLC7A6, FBXO44, UBXN2A, GLUD2, STK38, FAAP24, MPO, NOCT, ZBP1,
CDKN2C, PABIR3, TARS2, COX14, LAMP1, KDM3B, SMIM17, BLOC1S5, SALL3, KHDC1L, TANC2, RHBDD2, SP140L, CENPU, USH2A, GSTA4, DCLK3, COX10, APP, CERKL, SLTM, PLP1, HNRNPC, ZNF793, NOX1,
PEAK3, UTP11, RAB11A, CARINH, TCAIM, COX15, BFSP2, HNF1B, H4C3, KIF4A, KIF4B, HTT, CPM, RBM17, RECQL5, STMN1, KRT82, HNF4G, ST3GAL6, SCD5, PLAC1, ANKIB1, IL11RA, ZBED2, APOL1,
RPAP1, PAXBP1, C1orf115, PSPH, SLC18A1, ZNF835, ADAM12, GRAMD4, KCNK13, MCF2L2, GRM1, HOXB9, STIL, ENPP5, TENT5A, PTAFR, MXRA8, MASP1, KREMEN1, UGDH, RTCA, SP140, DLG3, ABHD10, RCC2,
HFM1, SLC16A6, TMEM191C, TMEM191B, RALGAPA1, ERAL1, CLEC4E, ZNF641, SELENOH, KIAA1143, UBE2B, CD44, TLR7, ZNF776, SF3A1, METAP2, LEKR1, CCDC50, FAM120B, SMDT1, DAND5, DCLRE1C, HSDL1, TERF2, APOL6,
KIAA0825, C7, C6, UGT3A2, CTNND2, ATP6V0D1, ZNF816-ZNF321P, GHR, APOL2, DNAAF5, CCDC122, MAGEA9B, PRKCQ, GUCY1A1, CD8A, SSR3, ADIPOQ, ATE1, USP9Y, MAGEA9, COX16, CCDC68, CEACAM8, VXN, RC3H1,
NRK, MAB21L2, LOC100506688, SYNJ2BP-COX16, LYN, ZNF850, ZNF490, CASP8, CTSK, SCARF1, SLC25A42, VIP, FOSL1, FAM168A, PRDM9, GLB1L3, MXRA7, PLCXD3, SLC6A7, TMEM105, KIAA1210, ZNF491, PARVA, CCM2L, E2F6,
UBE2L3, HSD17B13, CST9L, SLC16A4, PATE2, TRPM2, MAPK1, CEP104, FERRY3, QPCTL, ATP10D, METRNL, BMP3, POM121C, TET1, MAP9, DEPDC1B, MYOZ3, BBS10, IGF2BP2, IMPA2, HDDC3, PRR23C, PTPN7, SMCO1,
NID1, MAP3K4, AHSA1, ESRP2, BTN3A1, TMLHE, CD1C, ATXN7L1, RTL8A, ABCB10, IFIT5, VCP, GPI, TMEM14EP, MAF, ZNF620, SLC39A3, PEX2, AUNIP, LEPROT, POM121, SREBF2, LLGL1, ALPK1, EREG,
F8, ECE2, ZNF2, DDX19A, CNPY1, SBF2, DIPK2B, OS9, ZNF44, SPAG16, USP39, ASB1, GAD1, CHRNA2, RPL27A, BIVM, DNAJC15, COA3, GLCCI1, OPHN1, GSTM1, GSTM2, ADD2, ZNF772, GADL1,
ADAMTS6, PTP4A2, ACHE, H2BC18, TNFAIP8L2-SCNM1, DDX43, ALDH7A1, ATP8B3, PYCR3, ATP2B2, DTX3L, DPEP1, ZSWIM7, MLF2, TNFRSF9, ARHGAP11A, GSTM4, CABLES2, C4orf46, SLU7, N4BP1, RAB21, PGGT1B, ZNF320, SLC30A6,
TOGARAM2, PLPPR5, NANOG, SCUBE3, FUNDC2, CNKSR2, SHLD2, PRR13, LYZ, WWP1, SLC19A3, CTCFL, FAM234B, RRM2, ZC3H12D, DNAJC13, CCDC77, USF3, ACSL1, ZBTB3, TRIM34, TADA3, TRIM6-TRIM34, HOOK3, GTF2E1,
XKR3, TARDBP, GATM, PIP4K2C, FAIM2, MBOAT1, SPATA12, CSNK1G1, FRS2, SCNM1, ZKSCAN3, KRT13, GPR179, LETM1, TGDS, PARD3B, TAF11, FOXP1, LRAT, BPNT1, EDARADD, SPCS2, LDB3, ALPL, KIF24,
VAMP1, SPATS2L, XKRY, FAM20A, ACO2, TTC1, HMGXB4, BCL6B, ATP8B1, HDAC1, RAB23, NFATC2IP, ZNF543, RPL32, JAK1, GAPVD1, KAAG1, SFXN1, GATAD1, HROB, NFKBIE, SOX10, RTL9, ATXN7L3, TMEM243,
BLOC1S6, SIX2, PHF12, VANGL2, SEMA6A, DDI1, XKRYP7, MCFD2, NF2, CNIH3, MLX, TUBB8, DYNLL2, NKPD1, NOL4, IGF2, CD300C, RABL2A, RABL2B, FAM111A, COL3A1, FAM3C, OSBPL3, TMEM174, SLC25A45,
LRRC27, ZBTB24, RPIA, VIPR2, UBE2NL, HAPLN3, RBM43, ZNF564, ZSWIM1, ALDH1A3, TSSK1B, KRTAP5-2, TCF4, SH3GL2, TAF5L, ADCYAP1, CD300LD-AS1, ZFAND5, SUMF2, TLR2, CYREN, FAT4, CCN5, UMPS, SLC35E2A,
MSANTD1, TMPRSS11BNL, USP46, NFATC4, HOXA4, ITPR1, GUCA2A, ITGA3, CRTC3, CORIN, SULT2A1, RBM15B, MTHFD1L, XRRA1, AGER, PPP1R17, KRTAP5-8, CNTNAP5, NCOA4, AEN, CEACAM7, NRP2, CPT1A, SLC35F1, MARVELD2,
AKT3, LINC02870, MAOA, NLE1, CDKN2D, TET2, CYBC1, NCAPG, EXOC4, HS1BP3, COG5, ADA2, GDPD5, PHETA2, MCHR2, LAPTM4B, CDC20B, MED20, MTHFS, MTA2, CYB5R3, THSD4, VSIG1, EIF1AD, TEX22,
FIGN, MDM2, CNPY3, CABP5, AS3MT, ST20-MTHFS, KLF8, CHD1L, CYRIA, MAP1LC3C, INTS4, TOR1AIP2, OR9Q1, ZNF785, PIM2, CIDEA, NGEF, SPRR4, SNAI2, CFAP100, ADAMTS17, CXCL10, CHRNA4, IKZF1, NECAP1,
TXNDC12, PM20D1, CDH1, GNRHR, OR51E2, RAPH1, ZNF75D, KDELR1, OPN1MW, METTL16, GFRA1, EDEM1, GPRASP3, TRIM68, SLC6A19, PRXL2B, SLC25A32, INTS6, CYP11B2, NEK1, UBN2, DTD2, PFKM, ABCA13, TBC1D26,
IKBKB, IQSEC3, OTX2, ZNF528, SCRN2, SH3RF1, SLC26A2, PPP1R13L, WDR41, ARHGAP42, ACOT1, PGAP2, OXTR, ANKS4B, GP2, SLC30A7, SLX4, FAM89B, CARHSP1, ABAT, ACOT2, GYPE, ACOT4, SLC25A28, MTARC1,
CST9, GRAMD2B, CILP, PPP1R11, COG3, GCNT3, CAMKK2, TRIM13, LAX1, PGGHG, CLLU1-AS1, NUP62CL, ZFP36, LRTOMT, HS3ST5, PLCXD1, GDA, ARMH3, MTHFD2L, SERF1A, SERF1B, WSCD2, AP1G2, FCRL5, HJURP,
HID1, OARD1, CTAGE1, APPL1, TTBK2, GNA13, ATOSA, AMBP, TMEM143, PTTG1IP, SCAI, UMODL1, VSIG4, RAB5A, PRR5L, APOL4, CNTN2, GON7, USP6NL, S1PR2, PPP4R1, ZNF814, SOFU1, RBSN, GOLGB1,
AKAP6, DGKE, AAK1, COL5A1, TMEM221, C10orf67, TSPEAR, SAMD8, BICD1, PACSIN1, CHRD, EIF4H, FMO2, INO80D, RASAL2, SF3B3, FRMD4A, HPS4, CNNM1, ZNF446, ARHGAP1, POLR1G, ESR1, BCCIP, TSPAN9,
UPK3B, MTMR4, COL4A6, SAMD9L, MAGI1, SLC2A4, ITPR2, FRMPD2, KDM5D, NTF4, IGFBP5, CYRIB, NUDT19, ENSA, PPP1R3B, HNRNPAB, DIAPH3, WDR4, SHISA9, RGL3, ZNF792, CAT, FBLN1, CRCT1, LBR,
SAMHD1, FNBP1L, SKAP1, IGSF11, TMX4, TGM2, CARD8, ISX, DISC1, NENF, ANXA2, RBX1, PIP4K2A, TRAF4, RASGEF1B, NABP1, TSHR, SETD2, SPTLC1, DGKI, TUBB1, GLYAT, KLC1, LEPR, CFAP418,
GCNT2, LNX2, CITED4, PRICKLE2, KRT36, SOX15, ZCCHC2, SLC7A1, ELMO1, GDPD3, CNTNAP3, UBL4A, CD300LB, STOM, SRPRB, B4GALT3, SURF4, PDYN, ENPP1, XXYLT1, SETD7, SLC2A10, CYP4A22, SERHL2, MTFMT,
WBP1L, MEGF8, FNBP1, CTNND1, USP38, MALL, ZFP1, PIK3C2B, CDK6, MLLT10, PADI4, ZNF324, GNB4, WNT2, TRIM29, DEFB126, CZIB, AGPAT5, OCEL1, SHF, KLLN, SNX27, RTKN2, SCAMP1, NRM,
STAG3, LHFPL1, KRT81, DAW1, SMIM19, RIC8B, CPS1, DRG2, SLC61A1, RBM24, LOC554223, ODAD1, TRIM8, NRIP3, AKR1C1, UTS2B, ZMYM2, KRTAP11-1, SNPH, KLK15, MAB21L3, BBOF1, CHKB, ALKBH8, CCKBR,
SLC25A5, IFT56, VCF2, CCDC6, PSG2, GOLGA6L6, COPS7B, HSD11B1L, FASTKD2, DEK, RNF123, AP3M2, TBC1D14, CNGA3, SKA1, RNASE11, RIPK4, OGT, GFI1B, FGD2, TINF2, PTPRO, ATF7, GNAO1, WDR33,
LCN10, ETNK2, CRX, PDE4DIP, GTPBP1, KIF2B, ZNF346, S100A2, FGFR3, PEX6, GYPB, MS4A4A, FBXL7, GFRA2, SLFN11, ZNF665, RAX, ZDHHC2, CNTNAP3B, SCARB2, HSD3B7, DNALI1, FLJ45513, HLA-DPB1, RASSF4,
GOLGA7B, GOLGA6L1, C3orf80, EIF4EBP2, TXK, RALB, TFCP2L1, TACR1, CYB5B, GEMIN5, SDC4, TMEM184A, PAPLN, PLGLB2, TRIM9, ZIK1, TSPYL1, CT45A3, BCAN, PLGLB1, BCL2L15, HOXA7, SUN2, PLEKHJ1, FUT1,
LDHA, ACTN4, PDE4C, PSMB2, PPP3CB, SDHAF1, ENO4, ADGRE1, C14orf119, TRNP1, HECA, NLGN2, CDC42EP3, DNAAF4, GOLGA3, AKR1C2, ORC2, BTN3A3, GARRE1, BTN3A2, RBP5, MFSD11, FXN, CTU1, MIF4GD,
PRDM7, NSFL1C, ABHD14B, MSL2, TENM3, UBQLN4, RRP15, KRT9, GAB3, DPYSL3, IRS2, TSPAN18, TMEM41B, HS6ST3, WDFY3, E2F3, ACOT7, ANO6, PPP2R5B, TMPRSS3, RICTOR, PIBF1, SCN5A, GFER, KATNIP,
ZKSCAN7, RBP1, ANP32E, LSM12
